Organism: Homo sapiens
Source: Gene Ontology annotations
Aspect: biological process
Evidence codes: IDA direct assay; IEA electronic annotation; IMP mutant phenotype; ISS sequence or structural similarity; NAS non-traceable author statement

Genes annotated directly (28):
- AGER (advanced glycosylation end-product specific receptor): involved in, IMP PMID:15944249
- CCL19 (C-C motif chemokine ligand 19): acts upstream of, ISS
- CD40LG (CD40 ligand): involved in, IDA PMID:9922218
- CLEC7A (C-type lectin domain containing 7A): involved in, IDA (occurs in dendritic cell) PMID:19358895
- DEFB124 (defensin beta 124): involved in, IDA PMID:24955228
- HLA-G (major histocompatibility complex, class I, G): involved in, IDA PMID:20702625
- HMGB1 (high mobility group box 1): involved in, IMP PMID:15944249
- HSPD1 (heat shock protein family D (Hsp60) member 1): involved in, IDA PMID:17164250
- IFNG (interferon gamma): involved in, IDA PMID:7605994; IDA PMID:8557999
- IL12B (interleukin 12B): involved in, IDA PMID:20027291
- IL16 (interleukin 16): involved in, IDA (occurs in macrophage; part of positive regulation of inflammatory response) PMID:30634164
- IL17A (interleukin 17A): acts upstream of or within, IDA (causally upstream of positive regulation of inflammatory response; occurs in nasopharyngeal epithelial cell) PMID:29734196
- IL23A (interleukin 23 subunit alpha): involved in, IDA PMID:20027291
- IL23R (interleukin 23 receptor): involved in, IDA PMID:20027291
- IRF5 (interferon regulatory factor 5): involved in, IDA PMID:22412986
- LAPTM5 (lysosomal protein transmembrane 5): involved in, IEA; ISS PMID:8661146
- LEP (leptin): involved in, IEA
- LGALS9 (galectin 9): involved in, IMP PMID:16116184; IMP (occurs in dendritic cell, human; happens during cellular response to virus; has input IL12B) PMID:25754930
- MAPK11 (mitogen-activated protein kinase 11): involved in, IMP (occurs in dendritic cell, human; happens during cellular response to virus; has input IL12B) PMID:25754930; IEA
- MAPK14 (mitogen-activated protein kinase 14): involved in, IMP (occurs in dendritic cell, human; happens during cellular response to virus; has input IL12B) PMID:25754930; IEA
- MDK (midkine): involved in, IMP PMID:22323540
- PLCG2 (phospholipase C gamma 2): involved in, ISS (occurs in macrophage; has input IL12B; part of macrophage activation involved in immune response); IEA
- RIPK2 (receptor interacting serine/threonine kinase 2): involved in, NAS PMID:22412986
- SYK (spleen associated tyrosine kinase): involved in, IMP (occurs in dendritic cell) PMID:19358895
- TIRAP (TIR domain containing adaptor protein): involved in, ISS
- TLR2 (toll like receptor 2): involved in, ISS
- TLR4 (toll like receptor 4): involved in, IDA PMID:15027902; ISS; IEA
- TNFSF4 (TNF superfamily member 4): involved in, ISS

Genes annotated directly: involved in, ISS; IEA (7):
- LTB (lymphotoxin beta)
- ISL1 (ISL LIM homeobox 1)
- TLR9 (toll like receptor 9)
- SCIMP (SLP adaptor and CSK interacting membrane protein)
- TLR3 (toll like receptor 3)
- CCR7 (C-C motif chemokine receptor 7)
- PLCB1 (phospholipase C beta 1)

Complexes and other annotated entities (1):
- hsa-miR-155-5p: involved in, IDA (occurs in dendritic cell) PMID:21355095

GO term: positive regulation of interleukin-12 production
Any process that activates or increases the frequency, rate, or extent of interleukin-12 production.
Identifier: GO:0032735
Synonyms: positive regulation of IL-12 production; up regulation of interleukin-12 production; up-regulation of interleukin-12 production; upregulation of interleukin-12 production
Parent terms: is a positive regulation of cytokine production; is a regulation of interleukin-12 production
Regulates: positively regulates interleukin-12 production
